GO term: asparaginyl-tRNA aminoacylation
Species: Sus scrofa
Database: Gene Ontology annotations
Description: The process of coupling asparagine to asparaginyl-tRNA, catalyzed by asparaginyl-tRNA synthetase. The asparaginyl-tRNA synthetase is a class-II synthetase. The activated amino acid is transferred to the 3'-OH group of an asparagine-accetping tRNA.
Identifier: GO:0006421
Parent terms: is a tRNA aminoacylation for protein translation
Child terms with annotated genes: mitochondrial asparaginyl-tRNA aminoacylation (1)
Aspect: biological process
Evidence codes: IBA biological aspect of ancestor; IEA electronic annotation

Genes annotated directly (2):
- NARS2 (asparaginyl-tRNA synthetase 2, mitochondrial): involved in, IEA; IBA
- NARS1 (asparaginyl-tRNA synthetase 1): involved in, IEA; IBA

Further genes annotated to more specific terms (1):
- DARS2 (aspartyl-tRNA synthetase 2, mitochondrial)
